Organism: Homo sapiens
Source: Harmonizome dataset CTD Gene-Chemical Interactions
Set type: chemical
Association: gene-chemical associations by manual literature curation
Measurement: association by literature curation

Genes (27):
BCL2, BCL2L1, BIRC3, BIRC5, CASP3, CASP8, CASP9, CCND1, CFLAR, EGF, EP300, ICAM1, IL1B, MAP3K14, MAP3K7, MMP9, MYC, NFKB1, NFKBIA, PRKCD, PTGS2, RELA, TNF, TRADD, TRAF2,
VEGFA, XIAP

Gene list: anacardic acid
A hydroxybenzoic acid that has formula C22H36O3. (Chemical Entities of Biological Interest Ontology, CHEBI_2696)
Link: http://ctdbase.org/detail.go?type=chem&acc=C088115
